Treacher Collins syndrome
Mus musculus, Alliance of Genome Resources disease annotations

A syndrome that is characterized by bilateral and symmetric downslanting palpebral fissures, malar hypoplasia, micrognathia, and external ear abnormalities.

Identifier: DOID:2908
Synonyms: Franceschetti syndrome; Mandibulofacial Dysostosis (MFD1); MFD1; TCS
Parent terms: is a autosomal dominant disease; is a syndrome; is a Mandibulofacial Dysostosis
Child terms with annotated genes: Treacher Collins syndrome 1 (1); Treacher Collins syndrome 2 (2); Treacher Collins syndrome 3 (1); Treacher Collins syndrome 4 (1)
Evidence codes: IEA electronic annotation; TAS traceable author statement

Associated genes (6):
- Eftud2 (elongation factor Tu GTP binding domain containing 2): implicated via orthology, IEA based on eftud2 (Dre)
- Nolc1 (nucleolar and coiled-body phosphoprotein 1): implicated via orthology, IEA based on nolc1 (Dre)
- Polr1b (polymerase (RNA) I polypeptide B): implicated via orthology, IEA based on polr1b (Dre)
- Polr1c (polymerase (RNA) I polypeptide C): implicated via orthology, IEA based on polr1c (Dre)
- Polr1d (polymerase (RNA) I polypeptide D): implicated via orthology, IEA based on polr1d (Dre)
- Tcof1 (treacle ribosome biogenesis factor 1): implicated, TAS (Tcof1<tm1Mjd>) PMID:16938878; TAS (Tcof1<tm1Mjd>) PMID:10888597 | implicated via orthology, IEA based on TCOF1 (Hsa)
